Compounds and their targets, DrugCentral
Organism: Influenza A virus (A/Thailand/1(KAN-1)/2004(H5N1))

oseltamivir: Neuraminidase (Q6Q793; pKi 10; enzyme)
zanamivir: Neuraminidase (Q6Q793; pKi 9.3; enzyme)
